# acetylcholine:proton antiporter activity

Organism: Canis lupus familiaris
Source: Gene Ontology annotations
Aspect: molecular function
Evidence codes: IBA biological aspect of ancestor; IEA electronic annotation

Enables the transfer of a solute or solutes from one side of a membrane to the other according to the reaction: H+(out) + acetylcholine(in) = H+(in) + acetylcholine(out).

Genes annotated directly (1):
- SLC18A3 (solute carrier family 18 member A3): enables, IBA; IEA

Identifier: GO:0005278
Synonyms: acetylcholine:hydrogen antiporter activity
Parent terms: is a acetylcholine transmembrane transporter activity; is a proton transmembrane transporter activity; is a antiporter activity
